Organism: Homo sapiens
Source: miEAA, NPInter mature

microRNAs (2):
- hsa-miR-1911-3p
- hsa-miR-1914-3p

microRNA set: CMBL
